GO Biological Process 2026
Organism: Homo sapiens
Source: Enrichr
Each entry lists genes annotated to a Gene Ontology biological process.

Neuronal Dense Core Vesicle Exocytosis (GO:0099011): STXBP1, STXBP2, STXBP3, UNC13A, UNC13B
Neg Reg Insulin Secretion Involved in Cellular Response to Glucose Stimulus (GO:0061179): ADRA2A, EPHA5, KLF7, NMU, PIM3
Negative Regulation of Insulin-Like Growth Factor Receptor Signaling Pathway (GO:0043569): BMP2, BMP5, CILP, IGFBP5, INPPL1, NKX3-1
Negative Regulation of Interferon-Alpha Production (GO:0032687): HAVCR2, IL10, LILRA4, NLRC3, PTPRS
Negative Regulation of Interleukin-13 Production (GO:0032696): IFNA2, IFNL1, LEF1, LILRA5, TNFRSF21
Negative Regulation of Interleukin-5 Production (GO:0032714): IFNA2, IFNL1, LEF1, LILRB4, TNFRSF21
Neuroinflammatory Response (GO:0150076): ADCY1, ADCY8, IFNG, IL4, ITGB1
Neg Reg Intrinsic Apoptotic Signaling Pathway in Response to Hydrogen Peroxide (GO:1903751): AKT1, PARK7, PINK1, RACK1, TRAP1
Negative Regulation of Keratinocyte Differentiation (GO:0045617): EXTL3, HOXA7, OVOL2, REG3A, REG3G, SHOC2, SRSF6
Negative Regulation of Inflammatory Response to Wounding (GO:0106015): EXTL3, GIT1, IL33, MDK, PTPN6, REG3A, SIGLEC10, STAT3
Negative Regulation of Lamellipodium Organization (GO:1902744): ABI3, ARPIN, HRG, KANK1, PLXNB3, SLIT2
Negative Regulation of Lens Fiber Cell Differentiation (GO:1902747): FOXE3, SPRED1, SPRED2, SPRED3, SPRY1, SPRY2
Regulation of SREBP Signaling Pathway (GO:2000638): AMFR, FBXW7, PAQR3, SPRING1, ZBTB7B
Negative Regulation of Leukocyte Adhesion to Vascular Endothelial Cell (GO:1904995): CCL21, CCL25, CCL28, CXCL12, KLF4
Lymphoid Progenitor Cell Differentiation (GO:0002320): BATF, BMP4, FLT3, LIG4, SHH, SOX4, SPI1
Negative Regulation of Leukocyte Differentiation (GO:1902106): CLEC12A, FCGR2B, HLA-G, LILRB1, TMEM176A, TMEM176B
RDNA Heterochromatin Formation (GO:0000183): BAZ2A, BEND3, RRP8, SIRT1, SIRT2, SUV39H1
Negative Regulation of Lipid Transport (GO:0032369): APOE, FIS1, ITGAV, ITGB3, NR1H2, NR1H3
Negative Regulation of Low-Density Lipoprotein Particle Clearance (GO:0010989): APOC3, ITGAV, ITGB3, KHSRP, LDLR, PCSK9
TRNA Transport (GO:0051031): NOL6, SSB, TOMM20, TOMM20L, XPOT, YBX1
Negative Regulation of Macrophage Cytokine Production (GO:0010936): CUEDC2, IRAK3, TGFB1, TGFB2, TGFB3
Negative Regulation of Macrophage Differentiation (GO:0045650): ADIPOQ, C1QC, INHA, INHBA, PTPN2, QKI
Tyrosine Phosphorylation of STAT Protein (GO:0007260): FER, IFNL4, IL15, IL21, JAK3, PTK6
Negative Regulation of Mast Cell Activation (GO:0033004): CD300A, CD300LF, CD84, ENPP3, FER, MILR1
Negative Regulation of Megakaryocyte Differentiation (GO:0045653): CIB1, H4C1, MYB, PF4, PRMT1
Negative Regulation of Meiotic Cell Cycle (GO:0051447): DMRT1, DUSP1, FBXO43, FBXO5, NANOS2, NPPC
Negative Regulation of Meiotic Nuclear Division (GO:0045835): DMRT1, FBXO43, FBXO5, HORMAD1, HORMAD2, NANOS2, RAD1, TRIP13
Negative Regulation of Membrane Depolarization (GO:1904180): ALB, BCL2, FZD9, IFI6, SRC
Negative Regulation of Membrane Potential (GO:0045837): ARL6IP5, BAX, BNIP3, MAPT, PIP5KL1, PMAIP1, PRELID1, RNF122
Negative Regulation of Membrane Protein Ectodomain Proteolysis (GO:0051045): IL10, PTPN3, ROCK1, TIMP1, TIMP2, TIMP3, TIMP4
Negative Regulation of Mesenchymal Cell Proliferation (GO:0072201): BMP4, CTNNBIP1, NFIB, PHF14, WNT5A
Positive Regulation of T Cell Tolerance Induction (GO:0002666): HLA-G, LILRB2, LILRB4, NR5A2, TGFBR2
Negative Regulation of miRNA-mediated Gene Silencing (GO:0060965): DND1, ELAVL1, ELOB, ELOC, FMR1, ZC3H10, ZSWIM8
Negative Regulation of Microglial Cell Activation (GO:1903979): CST7, CX3CL1, GRN, LDLR, NR1D1, PTPRC, SYT11, TAFA3
Negative Regulation of Mitochondrial Fusion (GO:0010637): ADCK1, BNIP3, HUWE1, MUL1, OMA1, PRKN, TFRC, VAT1
Negative Regulation of Mitochondrial Membrane Potential (GO:0010917): ARL6IP5, BAX, MAPT, PIP5KL1, PMAIP1, PRELID1, RNF122
Negative Regulation of Mitotic Nuclear Division (GO:0045839): BMP4, BMP7, CHEK1, FBXO5, NME6, TOM1L1, TOM1L2, USP44
Positive Regulation of Trophoblast Cell Migration (GO:1901165): ACVR1B, AGO2, APELA, C1QBP, SMURF2, SYDE1, VEGFA
Response to Potassium Ion (GO:0035864): CACNA1H, CRHBP, CYP11B1, CYP11B2, DLG2, DLG4, NEK7, SLC12A2
Negative Regulation of Monocyte Chemotaxis (GO:0090027): CCN3, DUSP1, GREM1, NBL1, SLAMF8, SLIT2
